# PD234013

Organism: Homo sapiens
Source: Probes & Drugs

Targets (4):
- SENP6 (SUMO specific peptidase 6): biochemical pActivity 5.89
- SENP8 (SUMO peptidase family member, NEDD8 specific): biochemical pActivity 5.89
- CASP3 (caspase 3): biochemical pActivity 5.96
- SENP7 (SUMO specific peptidase 7): biochemical pActivity 5.89
